Organism: Homo sapiens
Source: DISEASES (Jensen lab), knowledge channel; confidence from 1 to 5

Genes annotated directly: confidence 5, MedlinePlus (7):
CARD11, DCLRE1C, FOXN1, LIG4, TAP1, TAP2, TAPBP

Genes annotated directly: confidence 5, MedlinePlus | confidence 4, UniProtKB-KW (9):
- RFXAP (regulatory factor X associated protein)
- IL2RG (interleukin 2 receptor subunit gamma)
- RAG1 (recombination activating 1)
- RFX5 (regulatory factor X5)
- RAG2 (recombination activating 2)
- RFXANK (regulatory factor X associated ankyrin containing protein)
- CIITA (class II major histocompatibility complex transactivator)
- ADA (adenosine deaminase)
- IL7R (interleukin 7 receptor)

Genes annotated directly: confidence 4, UniProtKB-KW (8):
AK2, JAK3, CD3D, PTPRC, PRKDC, IKBKB, ZAP70, BCL11B

Term: ICD10:D819
